PMC3439646 F1
Homo sapiens, Enrichr library PFOCR Pathways 2023

Study: PMC3439646
Set type: genes read from a pathway figure of a published paper
Resource: https://pfocr.wikipathways.org/

Genes (9):
- IFNG (interferon gamma)
- IRF1 (interferon regulatory factor 1)
- TLR4 (toll like receptor 4)
- TLR2 (toll like receptor 2)
- RAC1 (Rac family small GTPase 1)
- CD14 (CD14 molecule)
- GSK3B (glycogen synthase kinase 3 beta)
- CXCR4 (C-X-C motif chemokine receptor 4)
- TLR1 (toll like receptor 1)
